Organism: Rattus norvegicus
Source: Wikipathways, Enrichment Map gene sets

Genes (4):
- Gstm1 (glutathione S-transferase mu 1)
- Akr7a3 (aldo-keto reductase family 7 member A3)
- Akr7a2 (aldo-keto reductase family 7, member A2)
- Ephx1 (epoxide hydrolase 1)

Pathway: Aflatoxin B1 metabolism
Identifier: WP1300
